# GOBP_SPECIFICATION_OF_ANIMAL_ORGAN_IDENTITY

Organism: Homo sapiens
Source: MSigDB 2026.2.Hs, GO biological process

specification of animal organ identity

Members (17):
- WNT5A (Wnt family member 5A)
- WNT11 (Wnt family member 11)
- ROBO2 (roundabout guidance receptor 2)
- BMP2 (bone morphogenetic protein 2)
- BMP4 (bone morphogenetic protein 4)
- MESP1 (mesoderm posterior bHLH transcription factor 1)
- ROBO1 (roundabout guidance receptor 1)
- PAX2 (paired box 2)
- ISL1 (ISL LIM homeobox 1)
- DKK1 (dickkopf Wnt signaling pathway inhibitor 1)
- SIX1 (SIX homeobox 1)
- LRP2 (LDL receptor related protein 2)
- MEF2C (myocyte enhancer factor 2C)
- POU5F1 (POU class 5 homeobox 1)
- GATA5 (GATA binding protein 5)
- PAX8 (paired box 8)
- FOXH1 (forkhead box H1)

Exact source: GO:0010092
